Organism: Homo sapiens
Source: DSigDB
Evidence: Therapeutic Target Database

Inhibitor (4):
GRIN1 GRIN2B GRIN2A GRIA1

Compound: DNC012434
